zic2
Homo sapiens, Harmonizome dataset GeneRIF Biological Term Annotations

Zic family member 2. This gene encodes a member of the ZIC family of C2H2-type zinc finger proteins. This protein functions as a transcriptional repressor and may regulate tissue specific expression of dopamine receptor D1. Mutations in this gene cause holoprosencephaly type 5. Holoprosencephaly is the most common structural anomaly of the human brain. A polyhistidine tract polymorphism in this gene may be associated with increased risk of neural tube defects. This gene is closely linked to a gene encoding zinc finger protein of the cerebellum 5, a related family member on chromosome 13. [provided by RefSeq, Jul 2008] (NCBI Entrez Gene Database, 7546)

Set type: biological term
Association: gene-biological term associations from literature-supported statements describing functions of genes
Measurement: association by literature curation

Genes (11):
- DHX9 (DExH-box helicase 9)
- GLI1 (GLI family zinc finger 1)
- GPC5 (glypican 5)
- RASGRF1 (Ras protein specific guanine nucleotide releasing factor 1)
- SHH (sonic hedgehog signaling molecule)
- SIX3 (SIX homeobox 3)
- SPRY2 (sprouty RTK signaling antagonist 2)
- TGIF1 (TGFB induced factor homeobox 1)
- ZIC1 (Zic family zinc finger 1)
- ZIC2 (Zic family zinc finger 2)
- ZIC5 (Zic family zinc finger 5)
